Relations of Homo sapiens SLC5A8 in MSigDB transcription factor motif sets, through Pathway Commons

SLC5A8 has its expression controlled by TCF3.